Organism: Homo sapiens
Source: ENCORI (starBase), predicted sites supported by Argonaute CLIP-seq

Targets (1665):
AASDHPPT, ABCC10, ABCE1, ABHD2, ABI2, ABL1, ABRACL, AC004687.2, AC007192.1, AC013489.1, AC019117.1, AC055839.2, AC069544.1, AC073508.2, AC087632.2, AC093423.3, AC099850.2, AC107871.1, AC118553.2, AC132217.2, AC244197.3, ACAP2, ACAT2, ACBD5, ACP1,
ACP2, ACTN1, ACTR10, ACTR1A, ACTR3, ACVR1, ADAM10, ADAM19, ADAM9, ADAMTS9, ADARB1, ADD1, ADGRA3, ADGRL3, ADGRL4, ADNP, ADO, ADPRHL1, ADRB2, AFAP1, AFF1, AFF3, AFF4, AGFG2, AGO1,
AGO2, AHNAK, AHR, AIDA, AK3, AKAP10, AKAP11, AKAP6, AKIRIN1, AKIRIN2, AKT1, AL135905.2, AL138752.2, AL445685.3, ALDH1A3, ALDH2, ALDH9A1, ALG10, ALG10B, ALG13, ALG9, ALPK3, AMOT, AMOTL1, AMOTL2,
ANKRA2, ANKRD17, ANKRD52, ANLN, ANTXR1, AP1S2, AP2A1, AP3S1, AP4E1, APAF1, APBB2, APLP2, APOLD1, ARCN1, ARF4, ARF6, ARHGAP11A, ARHGAP29, ARHGEF6, ARID1A, ARID3A, ARID4B, ARID5B, ARIH1, ARL4A,
ARL5B, ARL6IP1, ARL8B, ARLN, ARPC5, ARRDC4, ASAP2, ASB2, ASCC3, ASCL1, ATAD1, ATAD2B, ATF1, ATG12, ATL2, ATL3, ATOSA, ATP11B, ATP11C, ATP13A3, ATP2A2, ATP2B1, ATP2B2, ATP5MJ, ATP6V1B2,
ATP7A, ATP7B, ATP8B1, ATP8B2, ATRN, ATXN1, AVL9, AZIN1, B3GNT5, B4GALT1, B4GALT5, B4GALT6, BACH1, BAG2, BAG4, BAHD1, BAZ1A, BAZ2B, BCAP29, BCL10, BCL2, BCL2L1, BCL6, BCL9, BCLAF1,
BCOR, BDKRB2, BIRC6, BLOC1S5-TXNDC5, BLOC1S6, BLTP3A, BNC2, BNIP3L, BPTF, BRCA1, BRD1, BRD3, BRIX1, BRWD1, BRWD3, BSN, BTBD10, BTBD3, BTBD7, BUB3, BX470111.1, C10orf88, C12orf76, C19orf12, C21orf91,
C2orf72, C3orf38, C4orf46, C6orf89, C8orf44-SGK3, C8orf76, CACNB2, CADM2, CADPS, CALD1, CALM1, CALML4, CALU, CAMK2D, CAMK2N1, CAMK2N2, CAMK4, CAMSAP1, CAND1, CAPN7, CAPZA1, CARNMT1, CASP3, CBFB, CBLB,
CBX1, CBX2, CBX3, CBX7, CBX8, CCBE1, CCDC117, CCDC43, CCDC50, CCDC6, CCDC71L, CCDC97, CCNA1, CCNA2, CCND1, CCND2, CCNE2, CCNF, CCNJL, CCNT2, CCNY, CCP110, CD151, CD164, CD2AP,
CD59, CD80, CD9, CD99, CDC34, CDC37L1, CDC42BPA, CDC42SE1, CDC50A, CDCA7, CDCA8, CDK12, CDK17, CDK6, CDX2, CECR2, CELF3, CELSR3, CENPQ, CEP112, CEP120, CEP15, CEP170B, CEP350, CERK,
CFDP1, CFL2, CHD1, CHD7, CHD9, CHI3L1, CHIC1, CHKA, CHML, CHMP1B, CHMP2B, CHMP3, CHMP4B, CHORDC1, CHRM3, CHST2, CILK1, CISD2, CKAP2, CKAP5, CKS2, CLCC1, CLCF1, CLDN12, CLDND1,
CLNS1A, CLOCK, CLTC, CMAS, CMC4, CMTM4, CNKSR2, CNOT6, CNOT7, CNOT9, COL12A1, COL13A1, COL9A3, COMMD2, COPS7B, COQ7, COTL1, CPD, CPE, CPEB2, CPEB3, CPEB4, CPNE8, CPOX, CPSF2,
CPSF6, CPSF7, CREBZF, CREG1, CREM, CRKL, CRLF3, CSNK1G1, CSNK2A1, CTDSP2, CTDSPL2, CTH, CTHRC1, CTNNB1, CTPS1, CTPS2, CTRL, CTTNBP2NL, CUL2, CUL4B, CWC25, CXCL5, CYB561, CYP51A1, CYRIA,
CZIB, DAG1, DBF4, DCBLD1, DCTN4, DCUN1D1, DCUN1D3, DCUN1D4, DDAH1, DDHD2, DDI2, DDIT4, DDX46, DDX47, DDX5, DENND11, DENND4C, DEPDC1B, DERL1, DESI2, DET1, DGKH, DGKZ, DHX36, DHX40,
DHX9, DIP2B, DIPK2A, DKC1, DLG2, DLG5, DLGAP1, DLGAP4, DLX1, DMXL2, DNAJB11, DNAJB4, DNAJC13, DNAJC21, DNMBP, DNMT3A, DOC2A, DOCK1, DOCK10, DOCK4, DOCK7, DOLPP1, DORIP1, DPY19L1, DPY19L3,
DPYD, DPYSL2, DR1, DRG1, DSCC1, DSEL, DSG2, DSTYK, DTWD1, DUS4L-BCAP29, DYNC1LI2, DYNLT3, E2F3, E2F7, EAF1, ECT2, EDC3, EDEM3, EDIL3, EDNRA, EEA1, EED, EEF1A1, EEF2K, EEIG1,
EFCAB14, EFNA3, EFR3A, EGFR, EGLN2, EGLN3, EGR3, EHF, EIF1AX, EIF2B1, EIF4G2, ELF1, ELK3, ELK4, ELL2, ELMO1, ELMOD2, ELOVL2, ELOVL5, ELOVL6, ELOVL7, EMC4, EMCN, EML1, EML4,
ENC1, ENDOD1, ENOX2, ENPP4, ENTPD1, EPB41, EPB41L2, EPB41L4B, EPC2, EPDR1, EPG5, EPHA4, EPHA5, ERAP1, ERBIN, ERCC3, ERLEC1, ERLIN1, ERO1A, ERRFI1, ESF1, ETNK1, ETV3, EXD2, EXOC4,
EXOSC3, EXTL2, FAF2, FAHD1, FAM107A, FAM110B, FAM111A, FAM13A, FAM168B, FAM169A, FAM171A1, FAM177A1, FAM199X, FAM217B, FAM219A, FAM220A, FAM43A, FAM81A, FAM91A1, FANCF, FBXL20, FBXO34, FBXO45, FBXW11, FBXW7,
FEM1C, FGF5, FHIP2A, FIGN, FKBP1A, FKTN, FLT1, FLVCR1, FMNL2, FN1, FNBP4, FNDC3A, FNDC3B, FNIP1, FNIP2, FOSL2, FOXA1, FOXB1, FOXG1, FOXK1, FOXN2, FOXP4, FRK, FRMD4A, FRMD6,
FRS2, FRZB, FSD1L, FST, FSTL1, FUBP3, FUCA1, FXR1, FYCO1, FYRD1, FYTTD1, FZD3, FZD5, G3BP1, G3BP2, GABRA2, GALNT1, GALNT2, GALNT3, GALNT7, GAN, GANC, GAREM1, GATM, GCLC,
GCNT2, GFM1, GFOD1, GFPT2, GID4, GIGYF1, GJA1, GLCCI1, GLCE, GLI2, GLUD1, GM2A, GMEB2, GMFB, GMNN, GNA13, GNAI2, GNAQ, GNPDA1, GNPDA2, GOLGA1, GOLGA4, GOLGA8A, GOLGA8B, GPATCH2L,
GPCPD1, GPR157, GPR180, GPRIN3, GPX3, GRB10, GRHL2, GRK5, GRK6, GSKIP, GSPT1, GTF2E2, GTF2H1, GTF3C4, GUCY1A1, GXYLT1, H2AZ2, H3-5, H6PD, HBS1L, HCFC2, HCLS1, HDGFL3, HDIP1, HEATR5A,
HECTD3, HECW2, HERC2, HIC2, HIF1AN, HIGD1A, HIPK1, HIPK2, HLF, HMGA2, HNRNPA0, HNRNPA1, HNRNPA2B1, HNRNPA3, HNRNPC, HNRNPUL2, HOXA1, HOXB8, HOXD9, HSPA5, HSPH1, HYCC2, IAH1, IBTK, ICMT,
IDH1, IDS, IER2, IER5, IFFO2, IFNAR2, IFNGR2, IFNLR1, IGF1R, IGF2, IGF2R, IKBIP, IKZF2, IL1A, IL21R, IL6R, INHBA, INO80D, INPP4A, INSIG1, INTS2, IPMK, IPO7, IQGAP1, IQSEC1,
IREB2, IRF2BP2, IRF4, IRS1, IRS2, ITGA2, ITGA5, ITGA6, ITGA8, ITGAV, ITGB1, ITGB3, ITPK1, ITPRIPL2, ITSN1, JADE2, JAG2, JAK1, JARID2, JDP2, JMJD1C, JOSD1, JPT2, JUN, JUNB,
KALRN, KATNAL1, KATNBL1, KBTBD6, KCNJ3, KCNRG, KCTD12, KCTD20, KCTD3, KCTD5, KDM3A, KDM5A, KDM5B, KDM6B, KHNYN, KIAA0040, KIAA0930, KIF11, KIF1A, KIF1B, KIF3A, KIF3C, KIF5B, KIFBP, KITLG,
KLF10, KLF3, KLF9, KLHDC10, KLHL15, KLHL18, KLHL2, KLHL20, KLHL24, KLHL28, KLHL7, KMT2A, KMT2C, KMT2D, KPNA1, KPNA4, KPNA6, KPNB1, KRAS, KRT8, KXD1, LAMA1, LAMC1, LARP1, LARP4,
LATS2, LBR, LCLAT1, LCOR, LDB3, LDHA, LDLR, LEPR, LEPROTL1, LIF, LIFR, LIMCH1, LIMS1, LIN28B, LIN7C, LMAN1, LMBR1, LMBR1L, LMLN, LMNB2, LMO3, LMOD3, LNPK, LONRF1, LONRF2,
LOX, LPCAT1, LPCAT2, LPGAT1, LPP, LRCH2, LRIF1, LRP6, LRRC8B, LRRC8C, LRRC8D, LRRFIP2, LSM14B, LYPLA1, LYPLAL1, LYRM7, MAF, MAFG, MAGEE1, MAL, MAL2, MAML1, MAN1A2, MAN1B1, MANBA,
MANBAL, MAOB, MAP1LC3B, MAP3K12, MAP3K2, MAP3K20, MAP3K21, MAP3K5, MAP3K7, MAP4K4, MAPK1, MAPK6, MAPK8, MAPKBP1, MAPRE1, MARCHF5, MARCHF6, MARCKS, MARK3, MARVELD2, MAST2, MAST4, MAT2A, MATR3, MBD6,
MBLAC2, MBNL1, MBNL2, MBTD1, MCC, MCF2L, MCFD2, MECP2, MED26, MED28, MED6, MEF2D, MEIS2, MESD, MEX3B, MEX3C, MFAP3L, MFSD6, MGST2, MIA3, MIB1, MIER2, MIER3, MIGA1, MIMS2,
MINPP1, MIS18BP1, MKRN3, MLF2, MLLT10, MLXIP, MMD, MME, MMP16, MOCS3, MON2, MOSMO, MOV10, MPHOSPH6, MPZ, MPZL2, MPZL3, MRPL19, MRPL35, MSANTD4, MSH2, MSI2, MSN, MTCL2, MTDH,
MTF2, MTHFD1, MTMR12, MTMR9, MTNAP1, MTPN, MTTP, MVB12B, MYBL2, MYCN, MYDGF, MYH10, MYH9, MYO18A, MYO1C, MYO5A, MYO9B, MYOZ2, MYPN, MYZAP, MZT1, NAA15, NAA25, NAA50, NAB1,
NACC1, NACC2, NADK, NAP1L1, NAPG, NBR1, NCEH1, NCK2, NCOA3, NCOA7, NCS1, NDEL1, NDUFA12, NDUFS5, NEBL, NECAB1, NECAP1, NEDD4, NEDD4L, NEFL, NEIL2, NEK4, NEMP2, NF1, NFAT5,
NFIA, NFIB, NHSL3, NID1, NIFK, NIN, NIPAL1, NLGN1, NLK, NLRP1, NOAZFP, NOL12, NOL4L, NOTCH1, NOTCH2, NOVA1, NPAS2, NPC1, NPC2, NR1D2, NR2F2, NR3C1, NR3C2, NR4A2, NR5A2,
NR6A1, NRBP1, NRIP1, NRP1, NSD1, NSD2, NT5C3A, NT5E, NTM, NUAK1, NUCB2, NUCKS1, NUDCD3, NUFIP2, NUP58, NUS1, OGA, ORC2, OSBPL11, OSBPL1A, OSBPL3, OSBPL8, OSTM1, OTUD4, OTUD6B,
OVOL1, OXR1, P4HA1, P4HA2, PABPC4L, PAFAH1B2, PALM2AKAP2, PANK3, PAPOLA, PAWR, PAX9, PBRM1, PC, PCDH10, PCDH19, PCGF3, PCGF5, PCLAF, PCM1, PCNT, PCOLCE2, PDAP1, PDCD10, PDCD2L, PDCL,
PDE4D, PDE7A, PDGFRB, PDHX, PDK4, PDLIM4, PDS5A, PDS5B, PEAK1, PEDS1, PEG10, PEG3, PELI1, PELO, PER2, PERP, PEX3, PFN2, PGAP1, PGBD2, PGM1, PGM2L1, PGM3, PGP, PGPEP1,
PHACTR2, PHC3, PHETA1, PHF13, PHF20, PHF6, PHTF2, PI15, PI4K2B, PIAS1, PICALM, PIGA, PIGT, PIK3C2B, PIK3R2, PIN4, PIP4K2A, PIP4K2B, PITPNB, PITX1, PKDCC, PLA2G12A, PLAG1, PLAGL2, PLCXD2,
PLEKHB2, PLEKHM3, PLEKHO2, PLIN3, PLPP6, PLXNA1, PLXNA2, PLXNC1, PMM2, PNISR, PNKD, PNMA1, PNRC1, PNRC2, PODXL, POGLUT3, POLDIP2, POLE3, POLR1A, POLR1F, POM121, POM121C, PON2, POU3F2, PPARGC1A,
PPARGC1B, PPFIA2, PPIL3, PPIL4, PPIP5K2, PPM1A, PPM1B, PPP1CC, PPP1R12A, PPP1R12B, PPP1R15B, PPP1R2, PPP1R3B, PPP1R9A, PPP2R1B, PPP2R2B, PPP2R5C, PPP3CA, PPP3CB, PPP3R1, PPP4R2, PPP6R3, PPTC7, PPWD1, PRC1,
PRDM1, PRDM13, PREPL, PREX1, PRKAA2, PRKACB, PRKAR1A, PRKX, PRLR, PROSER1, PROX1, PRP4K, PRPF40A, PRR14L, PRRC2C, PRRG1, PRUNE2, PSD3, PSMD10, PSMD7, PSME3, PSME4, PTAR1, PTEN, PTGFRN,
PTGIS, PTK7, PTP4A1, PTPN11, PTPN13, PTPN20, PTPN21, PTPN4, PTTG1IP, PUM1, PUM2, PURA, PXK, QKI, QRFPR, QSOX2, R3HDM1, RAB10, RAB11A, RAB14, RAB15, RAB21, RAB23, RAB2A, RAB2B,
RAB4A, RAB7A, RAB8A, RABGAP1, RABGAP1L, RABIF, RAD23B, RAI14, RALGPS2, RANBP2, RANBP9, RAP1B, RAP2B, RAP2C, RAPGEF2, RAPGEF4, RARB, RARG, RASA1, RASAL2, RASD1, RASGEF1B, RASGRP3, RASSF2, RAVER2,
RBAK, RBM12, RBM15, RBM15B, RBM26, RBM47, RBM5, RBSN, RC3H2, RCHY1, RDH10, RDX, RECQL, REEP1, REEP3, REEP4, REEP5, RELL1, REV3L, REXO4, RFFL, RFX6, RFX7, RGCC, RGL1,
RHEB, RHEBL1, RHOB, RIMOC1, RLIM, RMND5A, RNF114, RNF135, RNF138, RNF139, RNF14, RNF144B, RNF149, RNF157, RNF168, RNF213, RNF217, RNF220, RNF34, RNF4, RNF44, RNF6, RNGTT, RNMT, ROCK2,
RORA, RPA2, RPL26, RPL37, RPRD1A, RPS6KA2, RPS6KC1, RPUSD4, RRAGD, RRM2, RRM2B, RRP1B, RSRP1, RTN4R, RUBCNL, RUNX1, RUNX2, S100PBP, SACK1F, SACS, SAE1, SALL4, SAMD4A, SAMD8, SAMHD1,
SAMTOR, SAP30, SATB1, SATB2, SBF1, SBK1, SCAMP1, SCML1, SCML2, SCN1A, SCN9A, SCYL3, SDAD1, SEC22C, SEC23A, SEC23IP, SEC24A, SEC24C, SEC24D, SEC31A, SEC62, SELENOF, SELENOT, SEMA3A, SEMA5A,
SEMA6A, SEMA6D, SENP5, SENP8, SEPTIN3, SEPTIN7, SEPTIN8, SERINC3, SERPINE1, SETD1B, SETD2, SETD3, SETD5, SETD7, SFMBT1, SFXN1, SGK3, SGPL1, SGTB, SH2B3, SH3GL1, SH3KBP1, SH3PXD2A, SH3RF1, SIAH2,
SIGMAR1, SIK3, SIKE1, SIRT1, SIX4, SKIL, SKP2, SLC11A2, SLC12A5, SLC22A23, SLC25A34, SLC25A36, SLC26A11, SLC29A3, SLC2A14, SLC2A3, SLC30A4, SLC30A7, SLC31A1, SLC33A1, SLC35A5, SLC35B4, SLC35C1, SLC35G2, SLC35H1,
SLC36A1, SLC37A3, SLC38A1, SLC38A2, SLC38A7, SLC39A10, SLC39A11, SLC41A1, SLC44A1, SLC4A7, SLC5A3, SLC6A6, SLC6A9, SLC71A1, SLC7A11, SLC7A2, SLC7A5, SLC7A6, SLC9A8, SLITRK3, SMARCD2, SMARCE1, SMC1A, SMC4, SMG7,
SMG8, SMUG1, SNAI1, SNAI2, SNAPIN, SNIP1, SNRNP48, SNTB2, SNX10, SNX16, SNX18, SNX2, SNX27, SNX30, SNX8, SOAT1, SOBP, SOCS1, SOCS3, SOCS6, SON, SORBS1, SORBS2, SOS1, SOX11,
SOX12, SOX4, SOX9, SP1, SP4, SPAG9, SPCS3, SPEN, SPG11, SPIN1, SPOCK3, SPPL3, SPRYD3, SPTY2D1, SREK1IP1, SRPRA, SRSF10, SRSF3, SRSF7, SSBP2, SSR3, SSX2IP, ST3GAL5, ST6GAL1, ST8SIA4,
STAG2, STARD3, STAT1, STAU1, STC1, STIM2, STK17B, STK35, STK39, STRN, STRN3, STT3B, STX12, STX16, STX6, STX7, STXBP1, SUB1, SUCLG2, SUDS3, SUN1, SUPT20H, SUPT4H1, SUV39H2, SYBU,
SYN1, SYNGR3, SYNJ2, SYNPR, SYP, SYPL1, TAB2, TACC1, TADA2B, TANK, TAOK1, TASOR2, TBC1D10B, TBC1D20, TBC1D2B, TBL1X, TBL1XR1, TBPL1, TBX5, TCF4, TCP11L1, TCTN3, TDG, TEAD1, TEK,
TENM3, TENT2, TENT4B, TENT5A, TENT5C, TET1, TET2, TET3, TFAP2A, TFDP1, TGDS, TGIF1, THAP12, TIA1, TIMCC, TIMP2, TIMP3, TLE1, TM2D2, TM4SF1, TM9SF3, TMC7, TMCC1, TMED10, TMED2,
TMED7, TMEM106B, TMEM135, TMEM165, TMEM170A, TMEM181, TMEM245, TMEM33, TMEM41A, TMEM47, TMEM87A, TMEM87B, TMOD2, TMT1A, TMTC1, TMX1, TNFAIP2, TNFRSF10B, TNFRSF10D, TNFSF9, TNKS, TNKS2, TNPO1, TNPO3, TNRC6A,
TNRC6B, TNRC6C, TOGARAM1, TOMM5, TOMM70, TP53INP1, TPD52, TPM4, TPP1, TPP2, TPRG1L, TRAF3, TRAK1, TRAPPC10, TRAPPC14, TRAPPC8, TRERF1, TRIAP1, TRIB3, TRIM13, TRIM22, TRIM23, TRIM33, TRIM37, TRIM44,
TRIM5, TRIM62, TRIM71, TRIO, TRIQK, TRIR, TRPS1, TSC1, TSEN15, TSN, TSPYL4, TTC17, TTC33, TTLL12, TTLL7, TTYH3, TUBGCP3, TULP4, TUSC3, TWF1, TXNDC12, TXNDC5, U2SURP, UBA3, UBE2D2,
UBE2D3, UBE2F, UBE2G1, UBE2J1, UBE2K, UBE2O, UBE2R2, UBE2V2, UBE3C, UBN1, UBN2, UBQLN2, UBR1, UBXN4, UBXN7, UBXN8, UFM1, UGGT1, UGP2, UGT8, UHMK1, UHRF2, UNKL, UPF2, URGCP,
USO1, USP14, USP15, USP2, USP21, USP22, USP32, USP34, USP36, USP37, USP45, USP46, USP53, USP8, USPL1, VAMP3, VAPA, VASH1, VAT1, VAV2, VBP1, VCF1, VCL, VCPKMT, VEZT,
VIM, VKORC1L1, VPS26B, VPS33A, VPS36, VPS41, VWA8, WARS1, WASHC4, WASL, WBP1L, WDCP, WDFY2, WDFY3, WDR1, WDR26, WDR36, WDR37, WDR4, WDR43, WDR44, WDR47, WDR75, WDR82, WDR89,
WIPF3, WNK1, WNT5A, WSB1, WWP1, XPO1, YBX3, YES1, YME1L1, YOD1, YPEL2, YPEL5, YTHDF2, YTHDF3, YWHAG, YWHAQ, YWHAZ, ZBED1, ZBTB10, ZBTB11, ZBTB18, ZBTB24, ZBTB34, ZBTB38, ZBTB39,
ZBTB40, ZBTB41, ZBTB44, ZBTB6, ZBTB7A, ZC3H6, ZC3HAV1, ZCCHC14, ZCCHC2, ZCCHC24, ZCRB1, ZDBF2, ZDHHC17, ZDHHC20, ZEB2, ZFAND5, ZFC3H1, ZFHX3, ZFHX4, ZFP1, ZFP36L1, ZFP36L2, ZFX, ZFY, ZFYVE21,
ZFYVE26, ZHX1, ZIC2, ZMYM2, ZMYND8, ZNF12, ZNF148, ZNF184, ZNF264, ZNF281, ZNF286A, ZNF318, ZNF367, ZNF460, ZNF480, ZNF507, ZNF518A, ZNF521, ZNF566, ZNF585A, ZNF587, ZNF608, ZNF614, ZNF644, ZNF664,
ZNF678, ZNF680, ZNF711, ZNF746, ZNF761, ZNF770, ZNF805, ZNF827, ZNF862, ZNRF1, ZNRF3, ZRANB2, ZSCAN29, ZSWIM6, ZYG11B

microRNA: hsa-miR-30c-5p
